Organism: Mus musculus
Source: miEAA, miRTarBase mature

microRNAs (4):
mmu-miR-297a-5p, mmu-miR-324-3p, mmu-miR-9-5p, mmu-miR-19b-3p

microRNA set: Zfp521
